Fibrosis
Homo sapiens, DisGeNET, curated associations

UMLS: C0016059
Class: Pathologic Function

Associated genes (50):
- TGFB1 (transforming growth factor beta 1): score 0.60; CTD; 8 papers
- AGT (angiotensinogen): score 0.51; CTD; 5 papers
- PTGS2 (prostaglandin-endoperoxide synthase 2): score 0.51; CTD; 1 papers
- DCN (decorin): score 0.50; CTD; 1 papers
- PIK3CG (phosphatidylinositol-4,5-bisphosphate 3-kinase catalytic subunit gamma): score 0.50; CTD; 1 papers
- TNF (tumor necrosis factor): score 0.34; CTD; 1 papers
- ANGPT1 (angiopoietin 1): score 0.31; CTD; 2 papers
- HMOX1 (heme oxygenase 1): score 0.31; CTD; 1 papers
- IL1B (interleukin 1 beta): score 0.31; CTD; 1 papers
- LEPR (leptin receptor): score 0.31; CTD; 2 papers
- STAT3 (signal transducer and activator of transcription 3): score 0.31; CTD; 1 papers
- ADCY5 (adenylate cyclase 5): score 0.30; CTD; 1 papers
- ADRA2A (adrenoceptor alpha 2A): score 0.30; CTD; 1 papers
- ADRA2C (adrenoceptor alpha 2C): score 0.30; CTD; 1 papers
- ADRB2 (adrenoceptor beta 2): score 0.30; CTD; 1 papers
- AKT1 (AKT serine/threonine kinase 1): score 0.30; CTD; 1 papers
- ALB (albumin): score 0.30; CTD; 1 papers
- ATM (ATM serine/threonine kinase): score 0.30; CTD; 1 papers
- CCND2 (cyclin D2): score 0.30; CTD; 1 papers
- CHRNA1 (cholinergic receptor nicotinic alpha 1 subunit): score 0.30; CTD; 1 papers
- COL1A1 (collagen type I alpha 1 chain): score 0.30; CTD; 1 papers
- COL1A2 (collagen type I alpha 2 chain): score 0.30; CTD; 1 papers
- COL3A1 (collagen type III alpha 1 chain): score 0.30; CTD; 1 papers
- CSF3 (colony stimulating factor 3): score 0.30; CTD; 2 papers
- CTNNB1 (catenin beta 1): score 0.30; CTD; 1 papers
- CYP19A1 (cytochrome P450 family 19 subfamily A member 1): score 0.30; CTD; 1 papers
- FECH (ferrochelatase): score 0.30; CTD; 1 papers
- GPX4 (glutathione peroxidase 4): score 0.30; CTD; 1 papers
- IL1RN (interleukin 1 receptor antagonist): score 0.30; CTD; 1 papers
- IL4 (interleukin 4): score 0.30; CTD; 1 papers
- KLK1 (kallikrein 1): score 0.30; CTD; 1 papers
- LGALS3 (galectin 3): score 0.30; CTD; 1 papers
- NPR1 (natriuretic peptide receptor 1): score 0.30; CTD; 1 papers
- PDGFB (platelet derived growth factor subunit B): score 0.30; CTD; 1 papers
- MAP2K7 (mitogen-activated protein kinase kinase 7): score 0.30; CTD; 1 papers
- REN (renin): score 0.30; CTD; 1 papers
- SFRP1 (secreted frizzled related protein 1): score 0.30; CTD; 1 papers
- SOD2 (superoxide dismutase 2): score 0.30; CTD; 1 papers
- TAC1 (tachykinin precursor 1): score 0.30; CTD; 1 papers
- THBS1 (thrombospondin 1): score 0.30; CTD; 1 papers
- TLR4 (toll like receptor 4): score 0.30; CTD; 1 papers
- SPHK1 (sphingosine kinase 1): score 0.30; CTD; 1 papers
- ATP6AP2 (ATPase H+ transporting accessory protein 2): score 0.30; CTD; 1 papers
- SLC27A2 (solute carrier family 27 member 2): score 0.30; CTD; 1 papers
- SIRT1 (sirtuin 1): score 0.30; CTD; 1 papers
- THG1L (tRNA-histidine guanylyltransferase 1 like): score 0.30; CTD; 1 papers
- PDGFD (platelet derived growth factor D): score 0.30; CTD; 1 papers
- MIR133A1 (microRNA 133a-1): score 0.30; CTD; 1 papers
- MIR21 (microRNA 21): score 0.30; CTD; 1 papers
- MIR217 (microRNA 217): score 0.30; CTD; 1 papers
